GO term: negative regulation of cytokinesis
Species: Macaca mulatta
Database: Gene Ontology annotations
Description: Any process that stops, prevents, or reduces the frequency, rate or extent of the division of the cytoplasm of a cell, and its separation into two daughter cells.
Identifier: GO:0032466
Synonyms: down regulation of cytokinesis; down-regulation of cytokinesis; downregulation of cytokinesis
Parent terms: is a negative regulation of cell cycle process; is a regulation of cytokinesis; is a negative regulation of cell division
Regulates: negatively regulates cytokinesis
Aspect: biological process
Evidence codes: IEA electronic annotation

Genes annotated directly: involved in, IEA (4):
CHMP4C ZFYVE19 E2F7 E2F8
